# s100a2

Organism: Homo sapiens
Source: Harmonizome dataset GeneRIF Biological Term Annotations
Set type: biological term
Association: gene-biological term associations from literature-supported statements describing functions of genes
Measurement: association by literature curation

S100 calcium binding protein A2. The protein encoded by this gene is a member of the S100 family of proteins containing 2 EF-hand calcium-binding motifs. S100 proteins are localized in the cytoplasm and/or nucleus of a wide range of cells, and involved in the regulation of a number of cellular processes such as cell cycle progression and differentiation. S100 genes include at least 13 members which are located as a cluster on chromosome 1q21. This protein may have a tumor suppressor function. Chromosomal rearrangements and altered expression of this gene have been implicated in breast cancer. [provided by RefSeq, Jul 2008] (NCBI Entrez Gene Database, 6273)

Genes (21):
- PTGS2 (prostaglandin-endoperoxide synthase 2)
- CXCL13 (C-X-C motif chemokine ligand 13)
- RPRM (reprimo, TP53 dependent G2 arrest mediator homolog)
- SMAD3 (SMAD family member 3)
- TP53 (tumor protein p53)
- S100A2 (S100 calcium binding protein A2)
- STMN1 (stathmin 1)
- BRCA1 (BRCA1 DNA repair associated)
- MDM2 (MDM2 proto-oncogene)
- TOMM70 (translocase of outer mitochondrial membrane 70)
- TACSTD2 (tumor associated calcium signal transducer 2)
- S100B (S100 calcium binding protein B)
- S100A6 (S100 calcium binding protein A6)
- SYK (spleen associated tyrosine kinase)
- TP73 (tumor protein p73)
- STUB1 (STIP1 homology and U-box containing protein 1)
- S100P (S100 calcium binding protein P)
- S100A4 (S100 calcium binding protein A4)
- S100A1 (S100 calcium binding protein A1)
- AKT1 (AKT serine/threonine kinase 1)
- TP63 (tumor protein p63)
